type 4 melanocortin receptor binding
Danio rerio, Gene Ontology annotations

Binding to a type 4 melanocortin receptor.

Identifier: GO:0031782
Parent terms: is a melanocortin receptor binding
Aspect: molecular function
Evidence codes: IBA biological aspect of ancestor; IDA direct assay

Genes annotated directly (3):
- mrap2a (melanocortin 2 receptor accessory protein 2a): enables, IDA PMID:23869017; IBA
- agrp (agouti related neuropeptide): enables, IDA PMID:20980662
- mrap2b (melanocortin 2 receptor accessory protein 2b): enables, IDA PMID:23869017; IBA
